Disease: pulmonary fibrosis
Species: Caenorhabditis elegans
Database: Alliance of Genome Resources disease annotations
Description: An interstitial lung disease that is characterized by destruction, scarring, and thickening of the interstitial lung tissues and progressive pulmonary function loss in a restrictive pattern, has symptom progressive shortness of breath, fatigue, and chronic cough, possibly has material basis in exposure to certain chemicals, autoimmune conditions, and radiation. It can be caused by inhaling hazardous chemicals, certain diseases, medication and genetics or unknown causes.
Identifier: DOID:3770
Synonyms: fibrosing alveolitides; Fibrosing Alveolitis; fibrosis of lung; pulmonary fibroses
Parent terms: is a interstitial lung disease; is a Fibrosis
Child terms with annotated genes: idiopathic pulmonary fibrosis (41)
Evidence codes: IEA electronic annotation

Associated genes (61):
- acn-1 (Inactive angiotensin-converting enzyme-related protein): implicated via orthology, IEA based on Ace (Rno)
- apb-3 (AP-3 complex subunit beta): implicated via orthology, IEA based on AP3B1 (Hsa)
- cat-4 (GTP cyclohydrolase 1): marker via orthology, IEA based on Gch1 (Rno)
- ceh-28 (Homeobox protein ceh-28): marker via orthology, IEA based on Nkx2-5 (Rno)
- chil-11 (GH18 domain-containing protein): marker via orthology, IEA based on CHI3L1 (Hsa)
- chil-13 (GH18 domain-containing protein): marker via orthology, IEA based on CHI3L1 (Hsa)
- chil-15 (GH18 domain-containing protein): marker via orthology, IEA based on CHI3L1 (Hsa)
- chil-17 (GH18 domain-containing protein): marker via orthology, IEA based on CHI3L1 (Hsa)
- chil-18 (GH18 domain-containing protein): marker via orthology, IEA based on CHI3L1 (Hsa)
- chil-2 (GH18 domain-containing protein): marker via orthology, IEA based on CHI3L1 (Hsa)
- chil-23 (GH18 domain-containing protein): marker via orthology, IEA based on CHI3L1 (Hsa)
- chil-24 (GH18 domain-containing protein): marker via orthology, IEA based on CHI3L1 (Hsa)
- chil-8 (GH18 domain-containing protein): marker via orthology, IEA based on CHI3L1 (Hsa)
- cht-1 (putative endochitinase): implicated via orthology, IEA based on CHIT1 (Hsa) | marker via orthology, IEA based on CHI3L1 (Hsa)
- cri-2 (Putative metalloproteinase inhibitor tag-225): marker via orthology, IEA based on Timp1 (Rno)
- ctl-1 (Catalase-2): marker via orthology, IEA based on CAT (Hsa)
- ctl-2 (Peroxisomal catalase 1): marker via orthology, IEA based on CAT (Hsa)
- ctl-3 (Catalase): marker via orthology, IEA based on CAT (Hsa)
- daf-4 (Cell surface receptor daf-4;Serine/threonine-protein kinase receptor;receptor protein serine/threonine kinase): marker via orthology, IEA based on Tgfbr2 (Rno)
- drp-1 (Dynamin-1-like protein drp-1): marker via orthology, IEA based on DNM1L (Hsa), Dnm1l (Rno)
- egrh-1 (Early growth response factor homolog 1): marker via orthology, IEA based on EGR1 (Hsa)
- egrh-2 (C2H2-type domain-containing protein): marker via orthology, IEA based on EGR1 (Hsa)
- F56A4.3 (GST N-terminal domain-containing protein): marker via orthology, IEA based on GSTP1 (Hsa)
- F56A4.4 (GST N-terminal domain-containing protein): marker via orthology, IEA based on GSTP1 (Hsa)
- fzo-1 (Transmembrane GTPase fzo-1): marker via orthology, IEA based on Mfn2 (Rno)
- gar-3 (Muscarinic acetylcholine receptor gar-3): implicated via orthology, IEA based on CHRM3 (Hsa)
- glp-1 (glp-1/Notch intracellular domain): marker via orthology, IEA based on Notch1 (Rno)
- gst-1 (Glutathione S-transferase P): marker via orthology, IEA based on GSTP1 (Hsa)
- gst-10 (Glutathione S-transferase P 10;glutathione transferase): marker via orthology, IEA based on GSTP1 (Hsa)
- gst-23 (Glutathione S-transferase): marker via orthology, IEA based on GSTP1 (Hsa)
- gst-25 (Glutathione S-transferase): marker via orthology, IEA based on GSTP1 (Hsa)
- gst-41 (glutathione transferase): marker via orthology, IEA based on GSTP1 (Hsa)
- hlh-8 (Twist-related protein): marker via orthology, IEA based on TWIST1 (Hsa)
- hsp-60 (Chaperonin homolog Hsp-60, mitochondrial;Heat shock protein 60): marker via orthology, IEA based on Hspd1 (Rno)
- hsp-90 (Heat shock protein 90): marker via orthology, IEA based on Hsp90aa1 (Rno), Hsp90ab1 (Rno)
- K03B8.6 (uncharacterized protein): marker via orthology, IEA based on Mmp9 (Rno)
- let-23 (Receptor tyrosine-protein kinase let-23;receptor protein-tyrosine kinase): marker via orthology, IEA based on Egfr (Rno)
- mlt-11 (Papilin): implicated via orthology, IEA based on TFPI (Hsa)
- scav-1 (SCAVenger receptor (CD36 family) related): implicated via orthology, IEA based on Cd36 (Rno)
- scav-3 (Sensory neuron membrane protein 2): implicated via orthology, IEA based on Cd36 (Rno)
- scav-4 (SCAVenger receptor (CD36 family) related): implicated via orthology, IEA based on Cd36 (Rno)
- scav-5 (SCAVenger receptor (CD36 family) related): implicated via orthology, IEA based on Cd36 (Rno)
- scav-6 (SCAVenger receptor (CD36 family) related): implicated via orthology, IEA based on Cd36 (Rno)
- skn-1 (BZIP domain-containing protein;Protein skinhead-1): implicated via orthology, IEA based on Nfe2l2 (Rno)
- sknr-1 (BZIP domain-containing protein): implicated via orthology, IEA based on Nfe2l2 (Rno)
- sma-4 (Dwarfin sma-4;MH2 domain-containing protein): implicated via orthology, IEA based on Smad4 (Rno)
- sqv-8 (Galactosylgalactosylxylosylprotein 3-beta-glucuronosyltransferase sqv-8): marker via orthology, IEA based on B3gat1 (Rno)
- srp-2 (Serpin domain-containing protein): marker via orthology, IEA based on Serpine1 (Rno) | implicated via orthology, IEA based on Agt (Rno), SERPINE1 (Hsa), Serpine1 (Rno)
- srp-6 (Serpin domain-containing protein): implicated via orthology, IEA based on Agt (Rno)
- srp-7 (Serpin domain-containing protein): implicated via orthology, IEA based on Agt (Rno)
- srp-8 (Serpin domain-containing protein): implicated via orthology, IEA based on Agt (Rno), SERPINE1 (Hsa)
- sta-1 (Signal transducer and activator of transcription 1): implicated via orthology, IEA based on Stat1 (Rno)
- tag-290 (BPTI/Kunitz inhibitor domain-containing protein): implicated via orthology, IEA based on TFPI (Hsa)
- top-2 (DNA topoisomerase 2 top-2): implicated via orthology, IEA based on TOP2A (Hsa)
- ver-1 (Protein ver-1): marker via orthology, IEA based on Pdgfra (Rno)
- Y45G12C.3 (GST N-terminal domain-containing protein): marker via orthology, IEA based on GSTP1 (Hsa)
- Y55F3BR.2 (BPTI/Kunitz inhibitor domain-containing protein;EB domain-containing protein): implicated via orthology, IEA based on TFPI (Hsa)
- zmp-2 (Matrix metalloproteinase-B): marker via orthology, IEA based on Mmp9 (Rno)
- zmp-3 (Matrix metalloproteinase-C): marker via orthology, IEA based on Mmp9 (Rno)
- zmp-5 (Peptidase metallopeptidase domain-containing protein): implicated via orthology, IEA based on Mmp1 (Rno)
- zmp-6 (Peptidase metallopeptidase domain-containing protein): implicated via orthology, IEA based on Mmp1 (Rno)

Further genes annotated to more specific terms (23):
- cnp-2 (Calcineurin-interacting protein 2)
- met-1 (Histone-lysine N-methyltransferase)
- akt-1 (Serine/threonine-protein kinase akt-1)
- Y46B2A.3 (Fibrinogen C-terminal domain-containing protein)
- W01C8.5 (DM13 domain-containing protein)
- fpn-1.2 (Solute carrier family 40 member)
- sma-2 (Dwarfin sma-2;MH2 domain-containing protein)
- egl-15 (Myoblast growth factor receptor egl-15;receptor protein-tyrosine kinase)
- bet-1 (Bromodomain-containing protein bet-1)
- glb-14 (Globin domain-containing protein)
- glb-34 (Globin domain-containing protein)
- fpn-1.1 (Solute carrier family 40 member)
- set-11 (SET domain-containing protein)
- akt-2 (Serine/threonine-protein kinase akt-2)
- clec-224 (C-type lectin domain-containing protein)
- hsp-1 (Heat shock protein hsp-1)
- parp-1 (Poly)
- ddr-2 (Discoidin domain-containing receptor tyrosine kinase B)
- trt-1 (Telomerase reverse transcriptase)
- Y92H12A.2 (E3 ubiquitin-protein ligase;HECT-type E3 ubiquitin transferase)
- cbp-1 (Protein cbp-1)
- nhr-23 (Nuclear hormone receptor family member nhr-23)
- tag-68 (Mothers against decapentaplegic homolog)
